Organism: Homo sapiens
Source: INOH, ConsensusPathDB

Genes (120):
- AGRN (agrin)
- APC (APC regulator of Wnt signaling pathway)
- AXIN1 (axin 1)
- AXIN2 (axin 2)
- BCL9 (BCL9 transcription coactivator)
- BTRC (beta-transducin repeat containing E3 ubiquitin protein ligase)
- CBY1 (chibby 1, beta catenin antagonist)
- CD44 (CD44 molecule (IN blood group))
- CREBBP (CREB binding lysine acetyltransferase)
- CSNK1E (casein kinase 1 epsilon)
- CTNNB1 (catenin beta 1)
- CTNNBIP1 (catenin beta interacting protein 1)
- CUL1 (cullin 1)
- DKK1 (dickkopf Wnt signaling pathway inhibitor 1)
- DKK2 (dickkopf Wnt signaling pathway inhibitor 2)
- DKK3 (dickkopf Wnt signaling pathway inhibitor 3)
- DKK4 (dickkopf Wnt signaling pathway inhibitor 4)
- DVL1 (dishevelled segment polarity protein 1)
- DVL1P1 (dishevelled segment polarity protein 1 pseudogene 1)
- DVL2 (dishevelled segment polarity protein 2)
- DVL3 (dishevelled segment polarity protein 3)
- EP300 (EP300 lysine acetyltransferase)
- FBXW7 (F-box and WD repeat domain containing 7)
- FRAT1 (FRAT regulator of Wnt signaling pathway 1)
- FRAT2 (FRAT regulator of Wnt signaling pathway 2)
- FRZB (frizzled related protein)
- FZD1 (frizzled class receptor 1)
- FZD10 (frizzled class receptor 10)
- FZD2 (frizzled class receptor 2)
- FZD3 (frizzled class receptor 3)
- FZD4 (frizzled class receptor 4)
- FZD5 (frizzled class receptor 5)
- FZD6 (frizzled class receptor 6)
- FZD7 (frizzled class receptor 7)
- FZD8 (frizzled class receptor 8)
- FZD9 (frizzled class receptor 9)
- GPC1 (glypican 1)
- GPC4 (glypican 4)
- GSK3B (glycogen synthase kinase 3 beta)
- HSPG2 (heparan sulfate proteoglycan 2)
- KREMEN1 (kringle containing transmembrane protein 1)
- KREMEN2 (kringle containing transmembrane protein 2)
- LEF1 (lymphoid enhancer binding factor 1)
- LRP5 (LDL receptor related protein 5)
- LRP6 (LDL receptor related protein 6)
- NLK (nemo like kinase)
- PSMA1 (proteasome 20S subunit alpha 1)
- PSMA2 (proteasome 20S subunit alpha 2)
- PSMA3 (proteasome 20S subunit alpha 3)
- PSMA4 (proteasome 20S subunit alpha 4)
- PSMA5 (proteasome 20S subunit alpha 5)
- PSMA6 (proteasome 20S subunit alpha 6)
- PSMA7 (proteasome 20S subunit alpha 7)
- PSMB1 (proteasome 20S subunit beta 1)
- PSMB10 (proteasome 20S subunit beta 10)
- PSMB2 (proteasome 20S subunit beta 2)
- PSMB3 (proteasome 20S subunit beta 3)
- PSMB4 (proteasome 20S subunit beta 4)
- PSMB5 (proteasome 20S subunit beta 5)
- PSMB6 (proteasome 20S subunit beta 6)
- PSMB7 (proteasome 20S subunit beta 7)
- PSMB8 (proteasome 20S subunit beta 8)
- PSMB9 (proteasome 20S subunit beta 9)
- PSMC1 (proteasome 26S subunit, ATPase 1)
- PSMC2 (proteasome 26S subunit, ATPase 2)
- PSMC3 (proteasome 26S subunit, ATPase 3)
- PSMC4 (proteasome 26S subunit, ATPase 4)
- PSMC5 (proteasome 26S subunit, ATPase 5)
- PSMD1 (proteasome 26S subunit, non-ATPase 1)
- PSMD10 (proteasome 26S subunit, non-ATPase 10)
- PSMD11 (proteasome 26S subunit, non-ATPase 11)
- PSMD12 (proteasome 26S subunit, non-ATPase 12)
- PSMD13 (proteasome 26S subunit, non-ATPase 13)
- PSMD2 (proteasome 26S subunit ubiquitin receptor, non-ATPase 2)
- PSMD3 (proteasome 26S subunit, non-ATPase 3)
- PSMD4 (proteasome 26S subunit ubiquitin receptor, non-ATPase 4)
- PSMD5 (proteasome 26S subunit, non-ATPase 5)
- PSMD6 (proteasome 26S subunit, non-ATPase 6)
- PSMD7 (proteasome 26S subunit, non-ATPase 7)
- PSMD8 (proteasome 26S subunit, non-ATPase 8)
- PSMD9 (proteasome 26S subunit, non-ATPase 9)
- PYGO1 (pygopus family PHD finger 1)
- PYGO2 (pygopus family PHD finger 2)
- SDC1 (syndecan 1)
- SDC2 (syndecan 2)
- SDC3 (syndecan 3)
- SDC4 (syndecan 4)
- SFRP2 (secreted frizzled related protein 2)
- SFRP4 (secreted frizzled related protein 4)
- SKP1 (S-phase kinase associated protein 1)
- SMAD4 (SMAD family member 4)
- SMARCA4 (SWI/SNF related BAF chromatin remodeling complex subunit ATPase 4)
- TCF7 (transcription factor 7)
- TCF7L1 (transcription factor 7 like 1)
- TCF7L2 (transcription factor 7 like 2)
- TLE1 (TLE family member 1, transcriptional corepressor)
- TLE2 (TLE family member 2, transcriptional corepressor)
- TLE3 (TLE family member 3, transcriptional corepressor)
- TLE4 (TLE family member 4, transcriptional corepressor)
- TPTEP2-CSNK1E (TPTEP2-CSNK1E readthrough)
- WIF1 (Wnt inhibitory factor 1)
- WNT1 (Wnt family member 1)
- WNT10A (Wnt family member 10A)
- WNT10B (Wnt family member 10B)
- WNT11 (Wnt family member 11)
- WNT16 (Wnt family member 16)
- WNT2 (Wnt family member 2)
- WNT2B (Wnt family member 2B)
- WNT3 (Wnt family member 3)
- WNT3A (Wnt family member 3A)
- WNT4 (Wnt family member 4)
- WNT5A (Wnt family member 5A)
- WNT5B (Wnt family member 5B)
- WNT6 (Wnt family member 6)
- WNT7A (Wnt family member 7A)
- WNT7B (Wnt family member 7B)
- WNT8A (Wnt family member 8A)
- WNT8B (Wnt family member 8B)
- WNT9A (Wnt family member 9A)
- WNT9B (Wnt family member 9B)

Pathway: Wnt Canonical
